Organism: Schizosaccharomyces pombe
Source: PomBase single-locus phenotype annotations

Genes whose perturbation gives this phenotype (4):
- atf1 (Atf-CREB family transcription factor Atf1): atf1delta (deletion, transcript expression level) PMID:12359231
- sty1 (mitogen-activated protein kinase Sty1): sty1delta (deletion, transcript expression level) PMID:12359231
- pap1 (DNA-binding transcription factor, oxidative stress-responsive Pap1/Caf3): pap1delta (deletion, transcript expression level) PMID:11350071; pap1delta (deletion, transcript expression level) PMID:12359231
- wis1 (mitogen-activated protein kinase kinase Wis1): wis1delta (deletion, transcript expression level) PMID:12359231

Phenotype: normal RNA level during cellular response to menadione
A cell phenotype observed in the vegetative growth phase of the life cycle in which the amount of RNA measured in a cell during a cellular response to menadione is normal (i.e. indistinguishable from wild type). Total RNA or a specific RNA, such as the mRNA transcribed from a gene of interest, may be affected.
Identifier: FYPO:0003992
Synonyms: normal RNA level during cellular response to menadione during vegetative growth; normal transcript level during cellular response to menadione
Parent terms: is a normal RNA level during vegetative growth
